microRNA set: GGH
Species: Homo sapiens
Database: miEAA, miRTarBase mature

microRNAs (1):
hsa-miR-26b-5p
